# serotonin catabolic process

Organism: Canis lupus familiaris
Source: Gene Ontology annotations
Aspect: biological process
Evidence codes: IEA electronic annotation

The chemical reactions and pathways resulting in the breakdown of serotonin (5-hydroxytryptamine), a monoamine neurotransmitter occurring in the peripheral and central nervous systems, also having hormonal properties.

Genes annotated directly (1):
- ALDH9A1 (aldehyde dehydrogenase 9 family member A1): involved in, IEA

Identifier: GO:0042429
Synonyms: serotonin breakdown; serotonin catabolism; serotonin degradation
Parent terms: is a phenol-containing compound catabolic process; is a serotonin metabolic process; is a indole-containing compound catabolic process; is a primary amino compound catabolic process
